Organism: Homo sapiens
Source: ChEA3 tissue library, hematopoietic
Content: genes co-expressed with the factor in samples of this tissue

Co-expressed genes (300):
PPP3R1 NUFIP2 SFPQ KLF13 HNRNPL PLEKHM2 MEF2D FBRS TMPPE TPT1 H1-10 SF1 ITPRID2 PHF2 HNRNPUL1 OSGIN2 KHDRBS1 PTP4A1 WASH5P CSDE1 CHPF2 ELF4 CHMP4B ZXDC ATXN7L3
DLST CIC HMGN1 TMEM259 KLHL11 HNRNPK CLASRP FOSL2 SRRM2 GNA15 TET3 ANAPC2 TRA2B BRD2 UBALD1 YBX1 FURIN EIF4H PIM3 ATP2A2 CDK12 FZR1 MCL1 MEX3C LENG8
PPAN-P2RY11 HNRNPUL2 TGOLN2 UBQLN1 CDKN1B KDM5C LTB4R2 CCDC71L RAB35 ULK1 DDX3X ETS2 MAPKAPK2 PTAR1 OR2C3 DCAF15 ACIN1 GRK2 WDR82 ATXN1L MACROH2A1 DYNLL2 KLF16 RPS24 EIF4G2
COPG2 PPTC7 HNRNPM GNA13 UBAP1 ERF MXD4 TM9SF3 MIDN RP11-958N24.1 FUT4 DHX15 KIF5B RPL22 FAM168B SRSF5 RP11-488L18.4 SERTAD2 AC093162.5 PKD1P1 ARHGAP33 RPL6 HNRNPD REXO1 PURB
CCNL1 SZRD1 ARL8A EWSR1 RPL26 CREBZF KDM2A TEPSIN ARHGEF2 PIK3R1 ATF4 MAPK8IP3 MAFK RP11-106M3.2 MBD6 BCLAF1 PPP6R1 FAM199X RALGDS HNRNPA3 PBX2 MAP7D1 MAFG DDX39B UHMK1
PNPLA2 ILF3 SUN2 SMARCD1 OSBP RP3-522J7.5 ZDHHC3 ATXN2L ARHGAP4 SLC30A1 IGLVIVOR22-2 ANP32A STIMATE-MUSTN1 YKT6 KCNAB2 INPPL1 GTF2I G3BP2 RP11-1212A22.1 RAB5C CSRNP1 SUGP2 CTD-3057O21.1 FMNL1 AKT1
HIPK3 JUND NOP9 KHNYN HDGF ZNF777 SMC4 DYRK1A PER1 SLC17A9 AKAP8L IFFO2 POM121 ZNF768 SH3GL1P2 CICP14 CLCN7 AC123900.2 ZC3H12A HASPIN NRROS VIM MYO15B ZNF598 FOXO4
LEMD2 DEK MARK2 GTPBP1 ATMIN MTA2 EEF2 U2AF2 PTBP1 H3-3A DLG4 MTPN DDX17 CTC-281F24.5 MED13L POLR2A CCDC188 RALY HNRNPA2B1 ZFAND3 ING2 KMT2D CDK16 TMEM123 RNF11
AHSA2P AKIRIN1 PRPF19 RELT SRCAP ZDHHC20 PPP1R12C TAF15 CELF1 NCKAP1L MAZ SNRNP70 PPP2CA UBALD2 PPP1R18 NOP53 MTA1 RAD23B ISY1-RAB43 LAMP1 AC000078.5 IRF2BP2 SP1 TRBV27 ZNF316
ZNF219 CDC50A UBE2E1 CBX4 ESYT2 LSM14B TMEM164 USP19 PPP1R9B GOLGA8N MGAT4B SP3 LDB1 MKNK2 PPP1R15A MAN2B1 ACTR2 OSBPL5 CCDC117 GMEB2 CRY2 BAHCC1 RELA ARHGDIA HIPK1
HDAC10 SENP3 MTMR10 ZNF787 YWHAG APH1A TNRC18 NDOR1 HOXA9 CSNK1G2 CANX DENND3 USP12 SCAF8 SPI1 PTGER4 GUCA1B ABHD17A ARF3 ATP1A1 ZNF865 TFDP1 AKT2 CHD3 PFKFB3
PRR7 PRRC2A RPL23AP42 WDR45B FUS RBM22P4 GPR62 SUPT6H CPSF6 MIA-RAB4B TRBV13 TOMM20 SBNO2 HNRNPA0 KIFC2 ACADVL GAL3ST2 GRAMD4 SLC36A1 MAML1 AHR MTCH1 PCNX3 CSNK1D RP3-431A14.4

Transcription factor: ZFP91 (ZFP91 zinc finger protein, atypical E3 ubiquitin ligase)
